# d(CH2)5[Tyr(Me)2]AVP

Organism: Homo sapiens
Source: Probes & Drugs

Targets (4):
- AVPR1B (arginine vasopressin receptor 1B): antagonist; biochemical pActivity 6.7
- AVPR2 (arginine vasopressin receptor 2): antagonist; biochemical pActivity 6.9
- OXTR (oxytocin receptor): antagonist; biochemical pActivity 8.3
- AVPR1A (arginine vasopressin receptor 1A): antagonist; biochemical pActivity 8.8
